Organism: Pseudomonas aeruginosa PAO1
Source: Gene Ontology annotations
Aspect: biological process
Evidence codes: IEA electronic annotation

Genes annotated directly (3):
- PA0428 (ATP-dependent RNA helicase): involved in, IEA
- PA2840 (ATP-dependent RNA helicase): involved in, IEA
- PA3950 (ATP-dependent RNA helicase): involved in, IEA

Further genes annotated to more specific terms (17):
clpA clpB dnaJ groEL htpG lon PA0011 PA0459 PA0779 PA1068 PA1662 PA2371 PA2725 PA3365 PA5195 rpoH typA

GO term: response to temperature stimulus
Any process that results in a change in state or activity of a cell or an organism (in terms of movement, secretion, enzyme production, gene expression, etc.) as a result of a temperature stimulus.
Identifier: GO:0009266
Synonyms: response to thermal stimulus
Parent terms: is a response to abiotic stimulus
Child terms with annotated genes: response to heat (16); response to cold (2)
